Compounds and their targets, Probes & Drugs
Organism: Homo sapiens
Each line gives the genes, then the name.

PKM (biochemical pActivity 4.85); KDM4E (biochemical pActivity 4.4) -> MORANTEL
PKM (biochemical pActivity 4.85); RORC (biochemical pActivity 4.8); M1AAP (biochemical pActivity 4.29) -> WAY-642510
PKM (biochemical pActivity 4.9) -> PD220625
PKM (biochemical pActivity 4.95); RAD52 (biochemical pActivity 5.37) -> PD233261
PKM (biochemical pActivity 5.0); HTT (biochemical pActivity 4.45); TGR (biochemical pActivity 4.5) -> PD228979
PKM (biochemical pActivity 5.0); LIG1 (biochemical pActivity 5.0) -> PD182423
PKM (biochemical pActivity 5.05); CYP2C19 (biochemical pActivity 4.8) -> N-acetyl Dapsone
PKM (biochemical pActivity 5.05); RORC (biochemical pActivity 4.9) -> PD230555
PKM (biochemical pActivity 5.1); KMT2A (biochemical pActivity 4.4); MEN1 (biochemical pActivity 4.4) -> PD226015
PKM (biochemical pActivity 5.1); RORC (biochemical pActivity 4.82); GPR55 (biochemical pActivity 5.47) -> PD231681
PKM (biochemical pActivity 5.15); FPR2 (cellular pActivity 6.11) -> PD232205
PKM (biochemical pActivity 5.16) -> FOSFRUCTOSE
PKM (biochemical pActivity 5.2) -> WAY-616778
PKM (biochemical pActivity 5.22) -> PD242662
PKM (biochemical pActivity 5.22) -> PD242687
PKM (biochemical pActivity 5.28) -> PD242634
PKM (biochemical pActivity 5.35) -> WAY-225391
PKM (biochemical pActivity 5.35) -> PD232403
PKM (biochemical pActivity 5.4); ALDH1A1 (biochemical pActivity 5.15) -> PD228528
PKM (biochemical pActivity 5.46) -> WAY-634367
PKM (biochemical pActivity 5.55) -> PD232079
PKM (biochemical pActivity 5.6) -> PD226223
PKM (biochemical pActivity 5.7) -> PD226549
PKM (biochemical pActivity 5.8) -> MONOLINURON
PKM (biochemical pActivity 5.94); PKLR (biochemical pActivity 4.81) -> PD227046
PKM (biochemical pActivity 6.05); AMPC (biochemical pActivity 6.15) -> PD231482
PKM (biochemical pActivity 6.06); PKLR (biochemical pActivity 5.1); AMPC (biochemical pActivity 4.65) -> ML203 Analog
PKM (biochemical pActivity 6.1) -> PD231407
PKM (biochemical pActivity 6.1); ALDH1A1 (biochemical pActivity 4.9) -> ML170
PKM (biochemical pActivity 6.1); RECA (biochemical pActivity 4.42) -> PD233793
PKM (biochemical pActivity 6.12) -> WAY-639117
PKM (biochemical pActivity 6.19) -> Neoeriocitrin
PKM (biochemical pActivity 6.25) -> ML170 Analog
PKM (biochemical pActivity 6.25); PKLR (biochemical pActivity 5.9) -> WAY-638774
PKM (biochemical pActivity 6.3); RORC (biochemical pActivity 4.8) -> PD231115
PKM (biochemical pActivity 6.32) -> PD232630
PKM (biochemical pActivity 6.4); RORC (biochemical pActivity 4.95); FTL (biochemical pActivity 4.45) -> PD227742
PKM (biochemical pActivity 6.55); AMPC (biochemical pActivity 6.2); PKLR (biochemical pActivity 5.3) -> ML265 Analog
PKM (biochemical pActivity 6.6); LMNA (biochemical pActivity 4.75) -> PD227440
PKM (biochemical pActivity 6.72); PKLR (biochemical pActivity 5.02) -> ML285
